Organism: Macaca mulatta
Source: Gene Ontology annotations
Aspect: biological process
Evidence codes: IEA electronic annotation

Genes annotated directly: involved in, IEA (8):
- GAB1 (GRB2 associated binding protein 1)
- NRP1 (neuropilin 1)
- EGR3 (early growth response 3)
- CORO1B (coronin 1B)
- NR4A1 (nuclear receptor subfamily 4 group A member 1)
- VEGFA (vascular endothelial growth factor A)
- CCN3 (cellular communication network factor 3)
- RAB13 (RAB13, member RAS oncogene family)

Further genes annotated to more specific terms (1):
CXCL13

GO term: endothelial cell chemotaxis
The directed movement of an endothelial cell guided by a specific chemical concentration gradient. Movement may be towards a higher concentration (positive chemotaxis) or towards a lower concentration (negative chemotaxis).
Identifier: GO:0035767
Parent terms: is a endothelial cell migration; is a cell chemotaxis
Child terms with annotated genes: endothelial cell chemotaxis to fibroblast growth factor (1)
